Organism: Mus musculus
Source: Alliance of Genome Resources disease annotations
Evidence codes: IEA electronic annotation

Associated genes (1):
- Camk2b (calcium/calmodulin-dependent protein kinase II, beta): implicated via orthology, IEA based on CAMK2B (Hsa)

Disease: autosomal dominant intellectual developmental disorder 54
An autosomal dominant intellectual developmental disorder that has material basis in heterozygous mutation in the CAMK2B gene on chromosome 7p13.
Identifier: DOID:0080230
Synonyms: autosomal dominant mental retardation 54; CAMK2B-RELATED CONDITION; INTELLECTUAL DISABILITY, AUTOSOMAL DOMINANT 54; MRD54
Parent terms: is a autosomal dominant intellectual developmental disorder
